# KPL1

Organism: Homo sapiens
Source: Harmonizome dataset DepMap CRISPR Gene Dependency
Set type: cell line
Association: gene-cell line associations by sensitivity of cell line to gene knockdown
Measurement: relative cell proliferation

Invasive Breast Carcinoma cell line (Cancer Dependency Map)

Genes (595):
CADPS PRICKLE2 APCDD1L RSBN1 GSTM1 PPP4R1 PHACTR3 HAO1 YPEL2 SULF2 VAPB CASS4 LMX1B CYP24A1 PTPRG APPBP2 PCK1 DLAT BCL2L15 ATP9A HADHB ALDH1L1 KATNA1 ZNF20 TMEM126A
FAM209A SYNDIG1L ESR1 SYNPR DENND2C KCNB1 GDPD1 AP2A1 RNFT1 NSUN3 ANP32B ARR3 SLC25A24 MYH15 CHI3L2 INKA2 MPC2 PDHX NADK2 SPG7 BCAS1 SCHIP1 BACE2 HEMK1 TOB1
CDH26 ZNF133 RRAGD SLC67A2 SYT6 RBM38 GNAT2 ADAMTS9 CSNK1D XPNPEP3 PDHB OR10AD1 PDHA1 RRBP1 ZFAND6 NKX2-8 RGL3 ZNF703 MFF HENMT1 ALDH18A1 VTCN1 BANF2 LETMD1 GSE1
RIMS2 USP35 EIF2AK1 CHST9 BAZ1A ERLEC1 LYRM9 RAI1 SYPL2 ISLR API5 NDUFAF2 CTSZ CFAP418 TRPS1 ARSG CXCR2 SYCP1 RECQL5 TSPAN2 NELL2 GDF6 SORT1 GSTM5 ELAVL3
ZNF22 TFAP2C RPS6KB2 SYCP2 FBXW9 KLF4 FAM209B TRIM45 ZNF276 DOK5 GPR25 LIPE DUSP4 PPP1R3D PMFBP1 SLC22A15 CD53 PPM1E DHX40 RFFL EXO1 JUND UBXN4 HDGF TUT7
TNXB CTSE RABGAP1L TEX14 FNDC7 ABCA5 FOXA1 TSHB TTLL4 PRUNE2 CHRNA9 SLC11A2 CCS SPDEF WDR47 NCOA3 ANKH P2RY11 IER3 CGGBP1 MICU1 MYO18B UBFD1 WDR62 FAM20A
TRAPPC14 ZNF441 GSTM2 ZNF550 GSK3A SRSF5 RAD54L HERC3 GTPBP10 SSC4D SNX31 SPMIP6 MKNK1 MALSU1 GRHL2 CEP135 LRIF1 THTPA SAFB WDSUB1 DORIP1 TTC5 NDUFAF6 CABIN1 OVOL2
EPHA3 MAPK3 CD5 CHIA PIH1D1 KCND3 ESCO1 TPRN GATA3 APMAP PLCG1 DAZAP2 CAPZA1 KCNH6 IL38 TMT1A PAK3 COA4 ADM5 C5orf34 ALG10 TMEM108 MPV17L2 SCN4A RSAD2
SLC25A1 SLC16A9 FREM2 PRMT6 HS1BP3 AHNAK CALCOCO1 UBP1 C19orf73 IFNA1 APRT CCL7 PRIMA1 BORCS8 LARP4 DCSTAMP KLK5 PPP1R9A RAX2 MRM3 ACSS1 PPIL3 GATD3 REG3G IFT22
MED13 PCNT KASH5 PARP4 CNGA3 LMAN2 OR4B1 LATS2 PRKACA PGRMC1 TYSND1 DHRS1 ACADVL IFNA4 IFI30 ADORA1 BACE1 SLC16A1 GALK1 DGKZ NEXN OR5K3 SLC25A19 CCDC14 H2AC21
PROK1 PTRH1 REXO2 LIPJ PAK1 GH2 CYP4F2 DNM1 CD93 CENPO MDH2 ADGRE2 MDM4 RAP1A PSRC1 CDV3 CWH43 SLC39A13 HIRIP3 DENND10 RAB22A OR10T2 COL8A1 ZNF689 TMEM127
MAP4K4 DCUN1D3 MRPL1 LARP6 CYB561D1 LRIG2 OR7C2 SPINK7 GPR17 FOXRED1 H2BC17 ADH5 S100A11 MRPL13 TAFA3 NGF NHEJ1 EFCAB3 SCO1 MTFMT GAGE12H USP32 PALM3 SP7 PIAS4
ZNF488 TMEM69 OSBPL2 PPM1G NDUFB5 COX14 ZNF225 SELENBP1 HCCS IREB2 KRT73 FAM234B NCAN ASNS RBBP7 HNRNPF CHP1 FCRLA SGMS1 SSBP4 DMAC1 GRSF1 DBNDD1 ZNF226 ATG4A
PSG9 RMND1 CDHR3 ENAM KLC3 GCLC RNF138 NTAN1 EXOC3L1 ZNF396 CDK10 MCUR1 TUBB1 ARID3B RASA4B NDUFA5 OR2M5 SV2A PET117 TAGLN2 BLOC1S4 SFTPA1 FAM217B NT5C ARHGAP24
KRT76 LIMD2 PEF1 FAM120AOS CA3 REG1A MDC1 ZNF277 TTC36 NDUFAF5 MED12L SLC30A9 SLC17A5 CALCR STX16 MYO9A MYF5 ENTPD6 RCOR1 PROS1 CD101 ACAD11 PAX9 PALB2 NDUFA10
ACKR4 CEP43 DAZAP1 PPCDC TCIRG1 GCH1 GGT6 SDCBP MYL6B BBS1 MRPS18C CNTN3 POU1F1 ATP5MC2 ATP6V0A1 PTGES3 SKIC2 SACK1D ZHX3 NOTCH4 GLMN LDB1 PET100 ZNF627 HOMER2
IFIT1B RTN4IP1 FCHO2 MED23 ADRM1 PTPN22 NDUFAF7 SLC26A5 MTRR NRBF2 WDR83OS NTNG1 MED25 C1orf54 ALAS1 DACH2 NDUFA1 INS CORO2A TRPM5 ZNF511 DIP2A ZAR1 SHROOM1 SPARCL1
SKAP1 SDHA COQ3 CHTOP TM7SF2 DDX28 ZNF397 ZSWIM7 TRUB1 GSTA3 OR1L4 AVPR1A POU6F1 ZBP1 ITGB7 NEBL ZNF155 ZDHHC17 RPUSD3 OR4C6 HDAC1 MRPL2 CCNF PECR KCNE5
ZWILCH PHGDH GNB2 STAC3 NMNAT1 FASTKD5 DVL2 DEFB115 LRRC15 ANKRD27 RTKN CYB5R4 HAVCR1 OGDHL PDPR SUPT3H FLRT1 SREK1 NDUFS3 COBLL1 CNTNAP2 KRT19 TMEM205 FLG2 HIPK1
CACNG4 NDUFB11 CGB7 APOL3 OR2Y1 SIVA1 IL17A PYGM ACBD6 CCP110 DNAH6 MCHR1 NPEPL1 NDUFB2 CDCA3 MIDN MTERF3 TSLIG3B NOA1 COQ7 TROAP TBC1D28 MAP3K3 ECT2L AAK1
TMEM106C POLR1D HEATR6 TP53I13 REG4 EPS15L1 FBXL18 ERV3-1 XTBD1 PYM1 FBXO9 CDC42SE1 ZDHHC20 ARMC5 GSAP KRT72 LYLDT1 SLC16A7 SPTBN4 CCNB1IP1 LIMA1 ZNF747 COMMD1 ATP6V1B1 ADCY5
MBOAT4 TMED1 TFB1M TNNT2 CCNC CS JSRP1 GOLGA6D STEEP1 MTRF1L C2CD2L PTPDC1 KHDRBS1 CYBA RPRD2 LIPT1 LYSMD1 OLFML3 PPP6R3 PLD4 EMX1 DET1 FCRL3 KDSR UXS1
CCDC32 STARD8 ZNF577 HSPA14 BRIP1 ASPM LCE2D GATAD2A ZNF248 SLC2A6 COIL SEZ6 RING1 FMO1 HSD17B12 DLGAP3 RBM15 MRPS7 SETMAR UNC119 SLC7A10 TTLL7 MTRF1 CIDEC MEMO1
NAXE TEFM VAMP1 CARS2 CRAMP1 SKIC3 ANP32A NYAP1 KIAA0319L HOMER3 NLRC4 SMYD5 MRPL42 PYURF KHSRP BIRC6 CBLN4 ST6GAL2 WRAP73 OXSM

Link: https://depmap.org/portal/cell_line/ACH-000028
